Organism: Homo sapiens
Source: GeneSigDB
Tissue: Stem Cell
Study organism: Human
Platform: affy_U133A
Source paper: PMID 15955831, SuppTable51

Genes (85):
- DLK1 (delta like non-canonical Notch ligand 1)
- MYOM1 (myomesin 1)
- AC008074.1
- CLDN5 (claudin 5)
- SERPINE1 (serpin family E member 1)
- CD86 (CD86 molecule)
- GPR88 (G protein-coupled receptor 88)
- MFAP3L (microfibril associated protein 3 like)
- SULT1C2 (sulfotransferase family 1C member 2)
- CAV2 (caveolin 2)
- GABRE (gamma-aminobutyric acid type A receptor subunit epsilon)
- MAST4 (microtubule associated serine/threonine kinase family member 4)
- CSF2RA (colony stimulating factor 2 receptor subunit alpha)
- MINDY1 (MINDY lysine 48 deubiquitinase 1)
- HTRA1 (HtrA serine peptidase 1)
- CCR5 (C-C motif chemokine receptor 5)
- CKB (creatine kinase B)
- IRS1 (insulin receptor substrate 1)
- GDF15 (growth differentiation factor 15)
- PRKCA (protein kinase C alpha)
- EFNB2 (ephrin B2)
- TMEM63A (transmembrane protein 63A)
- VEGFC (vascular endothelial growth factor C)
- PARD3 (par-3 family cell polarity regulator)
- NT5M (5',3'-nucleotidase, mitochondrial)
- KIFC3 (kinesin family member C3)
- SH3TC2 (SH3 domain and tetratricopeptide repeats 2)
- BHLHE41 (basic helix-loop-helix family member e41)
- LRP12 (LDL receptor related protein 12)
- FCGR2C (Fc gamma receptor IIc (gene/pseudogene))
- SLC6A4 (solute carrier family 6 member 4)
- CTTN (cortactin)
- SLC10A3 (solute carrier family 10 member 3)
- WWC2 (WW and C2 domain containing 2)
- DCLRE1A (DNA cross-link repair 1A)
- HEPH (hephaestin)
- SLC47A1 (solute carrier family 47 member 1)
- CAV1 (caveolin 1)
- GALNT10 (polypeptide N-acetylgalactosaminyltransferase 10)
- ITSN1 (intersectin 1)
- SIN3B (SIN3 transcription regulator family member B)
- H3C4 (H3 clustered histone 4)
- PDGFB (platelet derived growth factor subunit B)
- SMOX (spermine oxidase)
- MSR1 (macrophage scavenger receptor 1)
- THBS1 (thrombospondin 1)
- SLC7A11 (solute carrier family 7 member 11)
- SLC22A17 (solute carrier family 22 member 17)
- HSD17B14 (hydroxysteroid 17-beta dehydrogenase 14)
- TIMP3 (TIMP metallopeptidase inhibitor 3)
- BTBD19 (BTB domain containing 19)
- PDGFA (platelet derived growth factor subunit A)
- PLEKHO2 (pleckstrin homology domain containing O2)
- SAMD4A (sterile alpha motif domain containing 4A)
- ABCC3 (ATP binding cassette subfamily C member 3)
- PTGS1 (prostaglandin-endoperoxide synthase 1)
- TNFAIP1 (TNF alpha induced protein 1)
- GP1BB (glycoprotein Ib platelet subunit beta)
- ITGB5 (integrin subunit beta 5)
- NAT8 (N-acetyltransferase 8 (putative))
- ACSBG1 (acyl-CoA synthetase bubblegum family member 1)
- H2BC7 (H2B clustered histone 7)
- ADORA2B (adenosine A2b receptor)
- C3 (complement C3)
- PBX1 (PBX homeobox 1)
- APOE (apolipoprotein E)
- PLA2G4C (phospholipase A2 group IVC)
- CTIF (cap binding complex dependent translation initiation factor)
- POLD4 (DNA polymerase delta 4, accessory subunit)
- LRRC32 (leucine rich repeat containing 32)
- H2BC4 (H2B clustered histone 4)
- THBD (thrombomodulin)
- ITGA2 (integrin subunit alpha 2)
- TMEM158 (transmembrane protein 158)
- PTGIR (prostaglandin I2 receptor)
- EPS8 (EGFR pathway substrate 8, signaling adaptor)
- LRRC8B (leucine rich repeat containing 8 VRAC subunit B)
- HGD (homogentisate 1,2-dioxygenase)
- SSX2IP (SSX family member 2 interacting protein)
- SLC16A3 (solute carrier family 16 member 3)
- CISD3 (CDGSH iron sulfur domain 3)
- KCNMA1 (potassium calcium-activated channel subfamily M alpha 1)
- DAB2 (DAB adaptor protein 2)
- IL6ST (interleukin 6 cytokine family signal transducer)
- IGF1 (insulin like growth factor 1)

Signature: StemCell_Komor05_91genes
SuppTable 5. Genes continuously regulated during megakaryopoietic differentiation with continuously increasing expression
